MACROD1
Homo sapiens, Enrichr library BioPlex 2017

Set type: proteins that physically interact with the named protein or belong to its complex
Resource: http://bioplex.hms.harvard.edu/

Genes (13):
CETN2, EXOC3, H2AX, H3-7, HBA2, HBE1, LIG3, PARP1, PARP2, RPA1, SSRP1, SUPT16H, XPC
